long-chain fatty acid omega-1 hydroxylase activity (GO:0120319)
Homo sapiens, miEAA, GO Annotations indirect mature

microRNAs (62):
hsa-miR-10b-3p hsa-miR-1231 hsa-miR-1270 hsa-miR-132-3p hsa-miR-145-5p hsa-miR-155-5p hsa-miR-200b-3p hsa-miR-200c-3p hsa-miR-25-3p hsa-miR-296-3p hsa-miR-29a-3p hsa-miR-3120-5p hsa-miR-3157-3p hsa-miR-3180-5p hsa-miR-3191-5p hsa-miR-32-5p hsa-miR-335-5p hsa-miR-363-3p hsa-miR-3664-5p hsa-miR-367-3p hsa-miR-3689d hsa-miR-374c-5p hsa-miR-3912-5p hsa-miR-4288 hsa-miR-429
hsa-miR-4294 hsa-miR-4325 hsa-miR-452-5p hsa-miR-4537 hsa-miR-455-3p hsa-miR-4676-3p hsa-miR-4677-3p hsa-miR-4679 hsa-miR-4680-5p hsa-miR-4683 hsa-miR-4768-5p hsa-miR-488-3p hsa-miR-488-5p hsa-miR-5186 hsa-miR-5195-3p hsa-miR-6134 hsa-miR-620 hsa-miR-632 hsa-miR-6499-3p hsa-miR-6516-5p hsa-miR-655-3p hsa-miR-665 hsa-miR-6780b-3p hsa-miR-6809-3p hsa-miR-6833-3p
hsa-miR-6851-5p hsa-miR-6880-5p hsa-miR-6886-3p hsa-miR-6888-3p hsa-miR-767-5p hsa-miR-7703 hsa-miR-8084 hsa-miR-874-3p hsa-miR-892c-3p hsa-miR-92a-3p hsa-miR-92b-3p hsa-miR-938
